Organism: Homo sapiens
Source: Harmonizome dataset GO Molecular Function Annotations 2015
Set type: molecular function

Genes (1):
NGLY1

Gene set: peptide-n4-(n-acetyl-beta-glucosaminyl)asparagine amidase activity
Catalysis of the reaction: 4-N-(N-acetyl-D-glucosaminyl)-protein + H2O = N-acetyl-beta-D-glucosaminylamine + peptide L-aspartate. This reaction is the hydrolysis of an N4-(acetyl-beta-D-glucosaminyl)asparagine residue in which the N-acetyl-D-glucosamine residue may be further glycosylated, to yield a (substituted) N-acetyl-beta-D-glucosaminylamine and the peptide containing an aspartic residue. (Gene Ontology, GO_0000224)
Link: http://amigo.geneontology.org/amigo/term/GO:0000224
